# TBX15 (T-box transcription factor 15)

Organism: Homo sapiens
Source: ChEA3 tissue library, adipose
Content: genes co-expressed with the factor in samples of this tissue

Co-expressed genes (300):
RP11-325O24.5, CEP104, APOD, STXBP1, RP11-449H3.3, R3HDM1, RP11-157G21.2, NHS, NBR2, RBPMS2, NKAP, DHODH, MTRNR2L11, RASD1, ZIC1, XRCC1, UBE4B, ABCA13, IFT54, NCOA6, RNF214, CECR2, AL023875.1, CAPN6, RUNX1T1,
LA16C-431H6.6, ADCY1, SIM1, MTERF4, TJAP1, GTF2IRD2, RPRD2, BLOC1S6, SLC24A2, GAB2, SPIN2A, SH3KBP1, MRNIP, PSG2, KIAA1328, ZSCAN2, RAB7A, PHF21A, DYNC2I1, ZSCAN29, SNAP29, SCAF4, NFIC, DOCK8-AS1, CSNK2A2,
MAML3, HPSE2, PRDM2, PTPN3, HYPK, TBC1D22A, MORC4, FAM228B, TBC1D8B, RP11-162G10.1, ZC3H13, ZNF135, SCMH1, MTCYBP29, DCAKD, RP11-309L24.6, IGSF10, MRPL48, RILPL1, COPS7B, MTRNR2L10, IGF1, ABHD1, NANOS1, GATAD2B,
TMEM45A, CLASP1, ERC1, FBXL20, MTND4P21, NR1D1, NUPR1, ADAMTSL3, ZFHX4, TCF7L2, NOL9, CLIP1, SLC5A2, SAP130, FBXO27, TPSAB1, STAG3L2, MPHOSPH8, MTND4P34, COQ4, MIPOL1, ZNF641, KAT6B, SLC24A1, DNAH9,
CTD-2265D6.2, MTRNR2L1, CLNK, ARHGAP10, NUP214, KCNQ4, ATP9B, DCX, NDUFV3, AC019097.7, FAM241A, SP2, BRAP, AC018717.2, NHSL2, SPTLC3, OCLM, PACRGL, RP11-362I1.2, CYP4V2, MTND2P20, ASTN2, KPNA5, OR5AR1, EYA4,
RP11-274B21.1, TMEM213, ADCY2, IL15RA, RP11-8L18.2, RNF115, PHLPP1, EPB41L4A, NOL7, ACP6, PLA2G2A, AF111168.1, RASEF, NFIA, RP11-1035H13.3, ZFP3, CWF19L2, MTND5P33, RPL5P4, AC008074.1, ABCC9, SLC48A1, AC008565.1, MTCO1P2, ZFPM2,
RET, KIF2A, RBM33, RPAP2, SEC24B, BRD10, SPDYE21, AC090094.1, MTND6P24, PABIR3, CYP3A5, STPG1, ETFB, RP11-468E2.4, NSRP1, SCN4A, RERE, QTMAN, MIDEAS, ORC4, ZIC4, ARK2C, MTND5P19, LRRTM4, MTND5P16,
PRRC2C, ZNF554, RNF157, TERF2, ADCYAP1R1, KLF3P1, PPARG, ZNF791, RTF1, PTGR2, LARGE1, RPS2P44, ZNF835, MTCO1P8, BPTF, PATL1, SULT1B1, UTS2B, OR4A14P, SPDYE3, SPDYE16, AC062016.2, GAPDHP59, ECD, PCDHB11,
CEP112, AC090960.1, SOX5, ARHGAP42P4, DCDC1, CFAP54, ACOT11, MTND6P7, OR7E7P, RP11-287J9.1, TMEM212, DCP1B, CNOT4, LNX2, GOLGA2P5, BP-21201H5.1, FSIP2, ZFP91-CNTF, PXK, CTD-2521M24.4, TAF3, GFOD2, MTCYBP3, ADGRL1, FMO8P,
USF3, GYG2P1, RP11-1070B7.1, FAM47E, MTATP6P2, SLC47A1, ELMO1, SLC4A1AP, THRB, CYSLTR1, PTGR1, OR2T3, FAM193A, ZNF490, NUCLEOLIN, YLPM1, MTND6P25, LRRK1, ATXN3, TSBP1, C4orf36, PCSK5, CTC-281F24.3, CH17-472G23.2, CYP51A1P3,
RP11-58E21.1, CFAP53P1, TBP, HDAC4, LRAT, KCNB1, PARP6, ORC6, SRRM1, MAP7D3, DUSP11, HNRNPA3P11, SCAND2P, MTRNR2L6, OR10D5P, YPEL1, LRTOMT, OR51H2P, USP30, MTCYBP16, KATNAL2, UPF2, CMSS1, XPNPEP3, ZNF7,
PHACTR4, EBF1, CRPPA, OLA1P3, RP11-89A16.1, SPACA9, ZKSCAN3, MTND4P8, RP11-38C17.1, THSD7B, MLLT10, NEFMP1, RP11-302M6.4, TESK1, MAP2K7, AC073333.1, CABP4, ADRA1A, KLHDC7B, PCDHB18P, ANKRD36BP2, PPFIA2, LRRFIP1P1, OR8B2, NAA80
